Organism: Homo sapiens
Source: Harmonizome dataset GeneRIF Biological Term Annotations
Set type: biological term
Association: gene-biological term associations from literature-supported statements describing functions of genes
Measurement: association by literature curation

Genes (10):
- ARHGEF6 (Rac/Cdc42 guanine nucleotide exchange factor 6)
- ARHGEF7 (Rho guanine nucleotide exchange factor 7)
- CDC42 (cell division cycle 42)
- GIT1 (GIT ArfGAP 1)
- GIT2 (GIT ArfGAP 2)
- GNB1 (G protein subunit beta 1)
- HTT (huntingtin)
- PAK1 (p21 (RAC1) activated kinase 1)
- RAC1 (Rac family small GTPase 1)
- SH2D1A (SH2 domain containing 1A)

Set: pix
